# ABprapppapp

Organism: Caenorhabditis elegans
Source: WormBase anatomy annotations

embryonic cell

Genes expressed here (6):
- hlh-14 (Helix-loop-helix protein 14): WBPaper00006354 | enriched, WBPaper00061340
- elt-6 (Transcription factor elt-6): WBPaper00004833
- hcp-3 (Histone H3-like centromeric protein hcp-3): uncertain, WBPaper00005281
- egl-18 (Putative transcription factor egl-18): WBPaper00004833
- hlh-3 (Helix-loop-helix protein 3): WBPaper00053860 | enriched, WBPaper00061340
- ten-1 (EGF-like domain-containing protein;Teneurin-1;Tox-GHH domain-containing protein): WBPaper00025239

Genes expressed here: enriched, WBPaper00061340 (298):
F53G12.4, rad-50, C17E4.10, dyf-2, ZC13.2, C34E11.4, F33G12.6, R13A5.11, R11G1.2, C17E4.1, nphp-4, ptc-1, dyf-11, daf-10, Y70C5A.4, C04A11.2, rip-1, mcm-7, swsn-4, tra-1, Y75B8A.18, his-24, par-4, K02E10.6, daf-19,
arrd-4, C23F12.4, mnk-1, hil-7, cho-1, cec-8, bmk-1, C06A6.7, che-11, egl-43, tbc-19, maph-9, F11C3.1, fbxb-111, cya-1, smu-2, osm-6, C43H6.6, K07C11.10, ife-1, frm-4, cec-5, tth-1, che-3, Y39E4B.6,
sgo-1, syd-9, cank-26, T02G5.3, Y50C1A.2, cdh-3, gasr-8, tsp-14, C40H5.2, ccep-135, K04F10.2, dhhc-11, mks-6, amx-1, sto-1, vab-1, sax-2, lgc-20, kola-3, htz-1, ceh-57, che-2, fbxc-50, F13A7.14, hil-2,
hmg-1.1, fbf-1, ift-20, tmem-218, nlp-45, F14F9.8, ntl-2.2, famh-161, bbs-4, egl-5, W06F12.3, rab-28, C18D11.7, tctn-1, rsa-1, ced-3, unc-129, nud-1, dyf-17, F26F2.3, fkh-8, W04A8.3, W04A8.4, fbxb-45, bug-1,
ccep-290, E01G4.5, C17E4.19, fbxb-49, C33A12.3, F55D12.1, Y22D7AL.4, F40F4.7, F08C6.5, ZK930.6, attf-4, arrd-2, dhp-1, F10E7.1, C44B11.1, W04A8.1, glb-25, cutl-29, fbxb-100, arl-13, div-1, egl-46, tbcb-1, F32E10.5, enee-1,
cdh-12, C45B11.8, Y37E11AL.3, lin-17, tmem-138, mix-1, C46C11.4, hmg-1.2, sas-7, osm-12, tub-1, tpxl-1, nonu-1, try-14, ZK899.6, F19F10.11, mks-2, ifta-2, skr-21, coel-1, alr-1, C06E7.4, ral-1, rgs-9, F16F9.1,
nhr-91, ift-81, dro-1, rig-5, fbxc-32, Y17G9B.2, tmem-231, gpr-2, tyms-1, hmg-11, bbs-9, tba-9, osm-1, xbx-4, toe-2, sws-1, asp-4, erh-2, cutl-21, R04B3.2, H37A05.4, pif-1, F57G12.1, cyb-2.1, F48E3.9,
arl-6, sem-2, wdr-60, dyf-7, mtm-5, fbxb-78, cdk-1, hil-3, fmi-1, clc-2, T18D3.1, mksr-1, dyf-13, rab-10, C53C11.1, Y51H7C.15, dyf-3, dyf-5, Y50D7A.10, C07H4.1, C48D1.1, T04D3.1, bbs-2, F40H3.6, rsa-2,
C24H12.1, hcp-6, knl-2, ZK682.7, fbxa-81, F53C3.11, bbs-5, F26F4.8, T19H5.4, F54C8.6, nlr-1, dyf-1, ctf-18, pmp-3, C27A2.8, F35D2.3, mom-2, C07A9.9, ptp-1, bbs-1, adt-1, Y17D7B.10, Y50E8A.5, ift-139, C33A12.4,
T01D3.3, sysm-1, F12A10.1, ZK512.1, ifta-1, jbts-14, srd-4, nkb-3, cki-1, tbx-2, F54D5.5, T02C1.2, ift-74, H35N09.2, cdc-25.1, F59B10.2, phf-10, dylt-2, Y53F4B.9, mks-1, F59G1.4, ZK813.5, tmem-107, osm-5, myrf-1,
mksr-2, M01E11.1, C16B8.4, T26A8.3, F52B5.7, R07E5.17, nop-1, tmem-17, F17A9.4, F46H5.5, zmp-5, R12H7.4, srh-33, che-13, R04A9.7, cpar-1, Y57A10C.11, Y55F3AM.21, C39E9.12, C06E1.1, Y47G6A.32, del-2, cdt-1, mks-5, fbxb-69,
Y22D7AL.6, mob-2, kal-1, F32B4.1, npp-26, wdr-31, smrn-1, aqp-12, ztf-11, F31D4.8, kbp-2, Y54G9A.5, mab-20, R01H2.8, ugt-50, F58D2.3, C48B4.3, cks-1, R05H5.3, brd-1, mks-3, nphp-1, Y73F8A.13

Identifier: WBbt:0006743
Parent terms: is a embryonic cell
